# WAY-274033

Organism: Homo sapiens
Source: Probes & Drugs

Targets (11):
- MAPT (microtubule associated protein tau): biochemical pActivity 4.7
- ALOX15 (arachidonate 15-lipoxygenase): biochemical pActivity 4.5
- HSD17B10 (hydroxysteroid 17-beta dehydrogenase 10): biochemical pActivity 4.4
- FBXO3 (F-box protein 3): biochemical pActivity 4.7
- TSHR (thyroid stimulating hormone receptor): biochemical pActivity 4.5
- HPGD (15-hydroxyprostaglandin dehydrogenase): biochemical pActivity 4.4
- TGR: biochemical pActivity 4.85
- NPSR1 (neuropeptide S receptor 1): biochemical pActivity 5.0
- KDM4E (lysine demethylase 4E): biochemical pActivity 4.55
- POLB (DNA polymerase beta): biochemical pActivity 4.55
- ALDH1A1 (aldehyde dehydrogenase 1 family member A1): biochemical pActivity 4.6
